Panel: Prepair 1000+ (part 2 of 6)
Species: Homo sapiens
Database: PanelApp Australia gene panels (green: diagnostic grade; amber: borderline; red: low evidence)
Description: This panel was originally developed as part of the Australian Reproductive Genetic Carrier Screening Research Project, also known as Mackenzie’s Mission (Kirk et al 2020; PMID: 32678339). It has been further revised by Victorian Clinical Genetics Services based on research findings and experience of the clinical and laboratory teams. Genes included are associated with conditions that have an onset in childhood, are able to be screened using existing technology, have a severe impact on the affected individual, and have limited and/or burdensome treatment. Genes associated with treatable conditions are only included if the conditions are not covered by newborn screening in Australia. Please note only Green genes are analysed and reported.
Parent terms: is a Screening

Genes on the panel, continued:
- FBXL4: green, (biallelic; Mitochondrial DNA depletion syndrome 13 (encephalomyopathic type) MIM#615471) PMID:28940506 PMID:23993194
- SELENON: green, (biallelic; Congenital myopathy 3 with rigid spine, MIM# 602771) PMID:32796131 PMID:11528383
- GNE: red, (biallelic; Nonaka myopathy MIM#605820; Thrombocytopenia 12 with or without myopathy MIM#620757) PMID:25257349 PMID:17549255
- C1QA: green, (biallelic; C1q deficiency, 613652 (3)) PMID:21654842 PMID:9225968
- VPS33B: green, (biallelic; Arthrogryposis, renal dysfunction, and cholestasis 1 MIM#208085; Cholestasis, progressive familial intrahepatic, 12 MIM#620010) PMID:31479177 PMID:30561130
- FANCF: green, (biallelic; Fanconi anaemia, complementation group F, MIM#603467) PMID:10615118 PMID:31288759
- LINS1: green, (biallelic; Intellectual developmental disorder, autosomal recessive 2, MIM#614340) PMID:34450347 PMID:21937992
- NPHP1: green, (biallelic; Nephronophthisis 1, juvenile MIM#256100; Joubert syndrome 4 MIM#609583)
- XYLT2: green, (biallelic; Spondyloocular syndrome MIM#605822) PMID:34925453 PMID:26027496
- ROBO3: green, (biallelic; Gaze palsy, familial horizontal, with progressive scoliosis, 1 MIM#607313) PMID:16525029 PMID:15105459
- SERAC1: green, (biallelic; 3-methylglutaconic aciduria with deafness, encephalopathy, and Leigh-like syndrome, MIM# 614739) PMID:19015156 PMID:23355087
- PRDM5: green, (biallelic; Brittle cornea syndrome 2, MIM#614170) PMID:14679583 PMID:22122778
- PEX2: green, (biallelic; Peroxisome biogenesis disorder 5A (Zellweger), MIM#614866; Peroxisome biogenesis disorder 5B, MIM#614867) PMID:14630978 PMID:10528859
- FANCE: green, (biallelic; Fanconi anaemia, complementation group E, MIM#600901) PMID:11001585 PMID:31586946
- NPC1: green, (biallelic; Niemann-Pick disease, type C1, MIM#257220) PMID:26910362 PMID:11333381
- PGAP2 (post-GPI attachment to proteins 2): green, (biallelic; Hyperphosphatasia with impaired intellectual development syndrome 3, MIM#614207) PMID:23561846 PMID:23561847
- PLOD2: green, (biallelic; Bruck syndrome 2, MIM#609220) PMID:22689593 PMID:12881513
- FRAS1: green, (biallelic; Fraser syndrome 1 MIM#219000) PMID:12766769 PMID:18671281
- POMP (proteasome maturation protein): green, (biallelic; Keratosis linearis with ichthyosis congenita and sclerosing keratoderma, 601952 (3)) PMID:32425927
- ARX: green, (x-linked; Developmental and epileptic encephalopathy 1, MIM#30835; Hydranencephaly with abnormal genitalia, MIM#300215) PMID:14722918 PMID:12379852
- HYAL1 (hyaluronidase 1): red, (biallelic; Mucopolysaccharidosis type IX (MIM#601492)) PMID:10339581 PMID:18344557
- IL10RA: green, (biallelic; Early onset inflammatory bowel disease 28 (MIM# 613148)) PMID:19890111 PMID:21519361
- RPGR: amber, (x-linked; Retinitis pigmentosa 3 (MIM#300029)) PMID:12657579 PMID:30193314
- EFNB1: green, (x-linked; Craniofrontonasal dysplasia (MIM#304110))
- SGCB: green, (biallelic; Muscular dystrophy, limb-girdle, autosomal recessive 4 MIM#604286)
- AP1S2: green, (x-linked; Pettigrew syndrome, MIM# 304340) PMID:0714330 PMID:23756445
- HYLS1: green, (biallelic; Hydrolethalus syndrome (MIM#236680)) PMID:15843405 PMID:18648327
- RD3: green, (biallelic; Leber congenital amaurosis 12, 610612 (3))
- NAGA: green, (biallelic; Schindler disease, type I MIM#609241; Schindler disease, type III MIM#609241) PMID:11313741 PMID:31468281
- TALDO1: green, (biallelic; Transaldolase deficiency MIM#606003) PMID:25388407 PMID:23315216
- NGF: green, (biallelic; Neuropathy, hereditary sensory and autonomic, type V, 608654 (3)) PMID:14976160 PMID:20978020
- IKBKG: amber, (x-linked; Ectodermal, dysplasia, anhidrotic, lymphedema and immunodeficiency, 300301 (3))
- RNASEH2A: green, (biallelic; Aicardi-Goutieres syndrome 4 MIM#610333; RNASEH2A-related type 1 interferonopathy MONDO:0700259) PMID:15870678 PMID:25604658
- BIN1: green, (biallelic; Centronuclear myopathy 2, MIM# 255200) PMID:17676042 PMID:20142620
- TMTC3: green, (biallelic; Lissencephaly 8 MIM#617255, MONDO:0014992) PMID:27773428 PMID:28973161
- RORC: green, (biallelic; Immunodeficiency 42 MIM#616622) PMID:26160376 PMID:32960152
- ACE (angiotensin I converting enzyme): green, (biallelic; Renal tubular dysgenesis, 267430 (3)) PMID:16116425 PMID:22095942
- BLM: green, (biallelic; Bloom Syndrome MIM# 210900) PMID:17407155 PMID:9285778
- MED17: green, (biallelic; Microcephaly, postnatal progressive, with seizures and brain atrophy, MIM#613668) PMID:30345598 PMID:33756211
- MRE11: green, (biallelic; Ataxia-telangiectasia-like disorder, 604391 (3)) PMID:10612394 PMID:11371508
- IDS: green, (x-linked; Mucopolysaccharidosis II, MIM# 309900; Hunter syndrome, MONDO:0010674) PMID:20301451
- IL1RAPL1: green, (x-linked; Intellectual developmental disorder, X-linked 21, MIM#300143) PMID:18801879 PMID:16470793
- B4GALT7: green, (biallelic; Ehlers-Danlos syndrome, spondylodysplastic type, 1, MIM# 130070; MONDO:0020682) PMID:23956117 PMID:24755949
- NUP93: green, (biallelic; Nephrotic syndrome, type 12 MIM#616892) PMID:26878725 PMID:26878725
- HSD3B2: green, (biallelic; Adrenal hyperplasia, congenital, due to 3-beta-hydroxysteroid dehydrogenase 2 deficiency, MIM#201810) PMID:33757164 PMID:1363812
- BCKDHA: green, (biallelic; Maple syrup urine disease, type Ia, MIM# 248600) PMID:7883996 PMID:7672509
- TSFM: green, (biallelic; Combined oxidative phosphorylation deficiency 3, MIM#610505) PMID:33816677 PMID:31267352
- ITGB2: green, (biallelic; Leukocyte adhesion deficiency, 116920 (3)) PMID:1968911 PMID:1694220
- DHCR7: green, (biallelic; Smith-Lemli-Opitz syndrome, 270400 (3)) PMID:16906538 PMID:10602371
- TMEM231: green, (biallelic; Joubert syndrome 20, MIM#614970; Meckel syndrome 11, MIM#615397) PMID:23012439 PMID:23349226
- HES7: green, (biallelic; Spondylocostal dysostosis 4, autosomal recessive MIM#60859) PMID:23897666 PMID:18775957
- RPE65: green, (biallelic; Retinitis pigmentosa 20, MIM#613794; Leber congenital amaurosis 2, MIM#204100)
- COQ2: green, (biallelic; Coenzyme Q10 deficiency, primary, 1, 607426 (3)) PMID:16400613 PMID:17855635
- MPL: green, (biallelic; Thrombocytopenia, congenital amegakaryocytic, 604498 (3)) PMID:17054430 PMID:16351641
- EXOSC8: green, (biallelic; Pontocerebellar hypoplasia, type 1C, 616081 (3)) PMID:38017281
- SAR1B: green, (biallelic; Chylomicron retention disease MIM#246700) PMID:12692552 PMID:3792776
- MYD88: green, (biallelic; Immunodeficiency 68, MIM# 612260) PMID:18669862 PMID:20538326
- PGAP3: green, (biallelic; Hyperphosphatasia with mental retardation syndrome 4, MIM# 615716, MONDO:0014318) PMID:24439110 PMID:29620724
- SLC30A10: green, (biallelic; Hypermanganesemia with dystonia 1, MIM#613280) PMID:38283630 PMID:34877518
- PGK1: green, (x-linked; Phosphoglycerate kinase 1 deficiency, 300653 (3)) PMID:22348148 PMID:16567715
- TSPYL1: green, (biallelic; Sudden infant death with dysgenesis of the testes syndrome, 608800 (3)) PMID:15273283 PMID:19463995
- SERPINF1: green, (biallelic; Osteogenesis imperfecta, type VI, MIM# 613982; MONDO:0013515) PMID:21353196 PMID:23054245
- DNAJC21: green, (biallelic; Bone marrow failure syndrome 3, 617052 (3), Autosomal recessive) PMID:29700810 PMID:28062395
- SLC33A1: green, (biallelic; Congenital cataracts, hearing loss, and neurodegeneration, MIM#614482) PMID:22243965 PMID:27306358
- CBS: amber, (biallelic; Homocystinuria, B6-responsive and nonresponsive types, MIM#236200) PMID:7506602 PMID:10338090
- FOXE3: green, (biallelic; Anterior segment dysgenesis 2, multiple subtypes, MIM# 610256) PMID:27218149 PMID:21150893
- COL18A1: green, (biallelic; Knobloch syndrome, type 1, 267750 (3)) PMID:27259167 PMID:25456301
- PYGM (glycogen phosphorylase, muscle associated): red, (biallelic; McArdle disease (MIM#232600))
- SLC25A19: green, (biallelic; Thiamine metabolism dysfunction syndrome 4 (progressive polyneuropathy type) (MIM#613710); Microcephaly, Amish type (MIM#607196)) PMID:20301539 PMID:31095747
- D2HGDH: green, (biallelic; D-2-hydroxyglutaric aciduria, MIM#600721) PMID:15609246 PMID:16081310
- ALDH7A1: green, (biallelic; Epilepsy, early-onset, 4, vitamin B6-dependent MIM #266100) PMID:16491085 PMID:17068770
- WDR73: green, (biallelic; Galloway-Mowat syndrome 1, MIM# 251300) PMID:25466283 PMID:26123727
- CANT1: green, (biallelic; Desbuquois dysplasia 1, MIM# 251450; Epiphyseal dysplasia, multiple, 7, MIM# 617719) PMID:19853239 PMID:21037275
- RCBTB1: amber, (biallelic; Retinal dystrophy with or without extraocular anomalies (MIM#617175)) PMID:27486781 PMID:33104391
- COQ6: green, (biallelic; Coenzyme Q10 deficiency, primary, 6, 614650 (3)) PMID:28125198
- FANCL: green, (biallelic; Fanconi anaemia, complementation group L MIM#614083) PMID:19405097 PMID:25754594
- HACE1: green, (biallelic; Spastic paraplegia and psychomotor retardation with or without seizures, MIM#616756) PMID:26437029 PMID:26424145
- SGPL1: green, (biallelic; RENI syndrome (MIM#617575)) PMID:36050428 PMID:30517686
- MTHFR (methylenetetrahydrofolate reductase): green, (biallelic; Homocystinuria due to MTHFR deficiency, MIM# 236250) PMID:25024447 PMID:8456826
- COX20: green, (biallelic; Mitochondrial complex IV deficiency, nuclear type 11, MIM#619054) PMID:33751098
- MOGS (mannosyl-oligosaccharide glucosidase): green, (biallelic; Congenital disorder of glycosylation, type IIb, MIM# 606056) PMID:31925597 PMID:30587846
- LARS2: green, (biallelic; Hydrops, lactic acidosis, and sideroblastic anaemia MIM#617021; Perrault syndrome 4 MIM#615300) PMID:29205794 PMID:32423379
- ALOX12B: green, (biallelic; Ichthyosis, congenital, autosomal recessive 2, MIM# 242100) PMID:16116617 PMID:11773004
- TBX19 (T-box transcription factor 19): green, (biallelic; Adrenocorticotropic hormone deficiency, MIM# 201400) PMID:30086867
- F9: red, (x-linked; Hemophilia B, 306900 (3))
- OAT (ornithine aminotransferase): red, (biallelic; Gyrate atrophy of choroid and retina with or without ornithinemia	(MIM#258870)) PMID:33463379 PMID:34340878
- HFE: red, (biallelic; Hemochromatosis (MIM#235200))
- DYNC2I2: green, (biallelic; Short-rib thoracic dysplasia 11 with or without polydactyly MIM# 615633, MONDO:0014287) PMID:24183449 PMID:24183451
- CPT1A: green, (biallelic; CPT deficiency, hepatic, type IA, 255120 (3)) PMID:12189492 PMID:25778941
- RBBP8: green, (biallelic; Jawad syndrome MIM#251255; Seckel syndrome 2 MIM#606744) PMID:26333564 PMID:24440292
- GALC: green, (biallelic; Krabbe disease, MIM# 245200; MONDO:0009499) PMID:20886637 PMID:21070211
- PRG4: green, (biallelic; Camptodactyly-arthropathy-coxa vara-pericarditis syndrome, 208250 (3)) PMID:10545950 PMID:29397575
- ETFA: green, (biallelic; Glutaric acidemia IIA, 231680 (3)) PMID:31904027
- FGD4: green, (biallelic; Charcot-Marie-Tooth disease, type 4H MIM#609311; Charcot-Marie-Tooth disease MONDO:0015626) PMID:17564959 PMID:31152969
- LPL (lipoprotein lipase): green, (biallelic; Lipoprotein lipase deficiency MIM#238600)
- STAMBP: green, (biallelic; Microcephaly-capillary malformation syndrome, 614261 (3)) PMID:23542699 PMID:31638258
- ERCC5: green, (biallelic; Cerebrooculofacioskeletal syndrome 3, MIM# 616570; MONDO:0014696) PMID:7951246 PMID:9096355
- NDUFS2: green, (biallelic; Mitochondrial complex I deficiency, nuclear type 6, MIM #618228) PMID:31411514 PMID:22036843
- REEP6: green, (biallelic; Retinitis pigmentosa 77 MIM#617304)
- TPM3: green, (biallelic; Congenital myopathy 4B, autosomal recessive MIM#609284) PMID:26418456 PMID:7704029
- ALG1: green, (biallelic; Congenital disorder of glycosylation, type Ik, MIM# 608540) PMID:26931382 PMID:24157261
- YARS2 (tyrosyl-tRNA synthetase 2): green, (biallelic; Myopathy, lactic acidosis, and sideroblastic anemia 2, 613561 (3)) PMID:24430573 PMID:24344687
- CTSD: green, (biallelic; Ceroid lipofuscinosis, neuronal, 10, 610127 (3))
- AP4M1: green, (biallelic; Spastic paraplegia 50, autosomal recessive, 612936 (3))
- FMR1: green, (x-linked; Fragile X syndrome, MIM #300624) PMID:20301558 PMID:28176767
- PAPSS2: green, (biallelic; Brachyolmia 4 with mild epiphyseal and metaphyseal changes, MIM#612847) PMID:22791835 PMID:25594860
- PIGL: green, (biallelic; CHIME syndrome, MIM# 280000, MONDO:0010221) PMID:22444671 PMID:31535386
- ATP6V0A4: green, (biallelic; Distal renal tubular acidosis 3, with or without sensorineural hearing loss MIM#602722) PMID:22872862 PMID:12414817
- MAN2B1: green, (biallelic; Mannosidosis, alpha-, types I and II, 248500 (3)) PMID:20301570
- GLIS3: green, (biallelic; Diabetes mellitus, neonatal, with congenital hypothyroidism MIM#610199) PMID:21139041 PMID:35410112
- AGK: green, (biallelic; Sengers syndrome, MIM#212350)
- SLC7A7: green, (biallelic; Lysinuric protein intolerance, 222700 (3)) PMID:17764084
- SLC35D1: green, (biallelic; Schneckenbecken dysplasia, MIM#269250) PMID:17952091 PMID:19508970
- ZNF711: green, (x-linked; Intellectual developmental disorder, X-linked 97, MIM# 300803)
- GALNS: green, (biallelic; Mucopolysaccharidosis IVA, 253000 (3)) PMID:9298823 PMID:23137060
- ZBTB24: green, (biallelic; Immunodeficiency-centromeric instability-facial anomalies syndrome 2, MIM# 614069; MONDO:0013553) PMID:23486536
- GLE1: green, (biallelic; Congenital arthrogryposis with anterior horn cell disease, MIM #611890; Lethal congenital contracture syndrome 1, MIM #253310) PMID:18204449 PMID:22357925
- SLC19A2 (solute carrier family 19 member 2): green, (biallelic; Thiamine-responsive megaloblastic anaemia syndrome, MIM#249270) PMID:10391221 PMID:19643445
- EPG5: green, (biallelic; Vici syndrome MIM# 242840) PMID:23222957 PMID:26917586
- GPR143: red, (x-linked; Nystagmus 6, congenital, X-linked, MIM#300814; Ocular albinism, type I, Nettleship-Falls type, MIM#300500) PMID:30555098 PMID:29761529
- FKBP14: green, (biallelic; Ehlers-Danlos syndrome, kyphoscoliotic type, 2 MIM#614557) PMID:22265013 PMID:24773188
- GBA2: green, (biallelic; Spastic paraplegia 46, autosomal recessive, MIM# 614409) PMID:23332916 PMID:23332917
- EIF2AK3: green, (biallelic; Wolcott-Rallison syndrome MIM#226980) PMID:10932183 PMID:12960215
- VPS13A: red, (biallelic; Choreoacanthocytosis, 200150 (3)) PMID:29518281 PMID:28446873
- FANCC: green, (biallelic; Fanconi anemia, complementation group C, 227645 (3)) PMID:29376519 PMID:31044565
- AUH: green, (biallelic; 3-methylglutaconic aciduria, type I, MIM# 250950; MONDO:0009610) PMID:12434311 PMID:16354225
- SCN9A: green, (biallelic; Insensitivity to pain, congenital, MIM# 243000) PMID:18060017
- SCNN1A (sodium channel epithelial 1 subunit alpha): green, (biallelic; Pseudohypoaldosteronism, type IB1, autosomal recessive, MIM# 264350) PMID:23416952 PMID:8589714
- LAMA2: green, (biallelic; Muscular dystrophy, congenital, merosin deficient or partially deficient, MIM# 607855; Muscular dystrophy, limb-girdle, autosomal recessive 23, MIM# 618138) PMID:30055037
- DARS1: green, (biallelic; Hypomyelination with brainstem and spinal cord involvement and leg spasticity, 615281 (3)) PMID:27816769
- MMP21: green, (biallelic; Heterotaxy, visceral, 7, autosomal MIM#616749; MONDO:0014762) PMID:26429889 PMID:26437028
- CA2: green, (biallelic; Osteopetrosis, autosomal recessive 3, with renal tubular acidosis, MIM#259730) PMID:34624559 PMID:33555497
- ENPP1: green, (biallelic; Arterial calcification, generalized, of infancy, 1 MIM#208000; Hypophosphatemic rickets, autosomal recessive, 2 MIM#613312) PMID:36150100
- LPIN2: green, (biallelic; Majeed syndrome MIM#609628)
- PCCB: green, (biallelic; Propionicacidemia MIM#606054; propionic acidemia MONDO:0011628) PMID:7386459 PMID:9683601
- TUBGCP4: green, (biallelic; Microcephaly and chorioretinopathy, autosomal recessive, 3, 616335 (3)) PMID:32270730 PMID:25817018
- DCLRE1C (DNA cross-link repair 1C): green, (biallelic; Severe combined immunodeficiency, Athabascan type, MIM# 602450; Omenn syndrome, MIM# 603554) PMID:19953608 PMID:15699179
- POMK (protein O-mannose kinase): green, (biallelic; Muscular dystrophy-dystroglycanopathy (congenital with brain and eye anomalies), type A, 12, MIM#615249) PMID:32907597 PMID:31833209
- DYM: green, (biallelic; Dyggve-Melchior-Clausen disease MIM#223800; Smith-McCort dysplasia MIM#607326) PMID:16326827 PMID:38860472
- ADPRS (ADP-ribosylserine hydrolase): green, (biallelic; Neurodegeneration, childhood-onset, stress-induced, with variable ataxia and seizures, MIM#618170) PMID:30401461 PMID:30100084
- EMD: green, (x-linked; Emery-Dreifuss muscular dystrophy 1, X-linked, MIM# 310300) PMID:21697856 PMID:31802929
- BBS2: green, (biallelic; Bardet-Biedl syndrome 2, MIM# 615981)
- ARL13B (ARF like GTPase 13B): green, (biallelic; Joubert syndrome 8, 612291 (3)) PMID:38219074 PMID:18674751
- MKKS: green, (biallelic; Bardet-Biedl syndrome 6 MIM#605231; McKusick-Kaufman syndrome MIM#236700) PMID:10973238 PMID:10973251
- OCA2: red, (biallelic; Albinism, oculocutaneous, type II (MIM#203200))
- PPA2: green, (biallelic; Sudden cardiac failure, infantile, MIM#617222; Sudden cardiac failure, alcohol-induced, MIM#617223) PMID:27523598 PMID:34400813
- OTUD6B: green, (biallelic; Intellectual developmental disorder with dysmorphic facies, seizures, and distal limb anomalies,MIM#617452) PMID:28343629 PMID:32924626
- CFTR: green, (biallelic; Cystic fibrosis, MIM#219700; MONDO:0009061) PMID:31199594 PMID:19092437
- TGM1: green, (biallelic; Ichthyosis, congenital, autosomal recessive 1, MIM#242300) PMID:9326318 PMID:10482949
- CARS2: green, (biallelic; Combined oxidative phosphorylation deficiency 27, 616672 (3), Autosomal recessive) PMID:30139652 PMID:34704010
- POMT2: green, (biallelic; Muscular dystrophy-dystroglycanopathy (congenital with brain and eye anomalies), type A, 2, MIM# 613150; Muscular dystrophy-dystroglycanopathy (congenital with ) PMID:17923109 PMID:24183756
- ERBB3: green, (biallelic; Visceral neuropathy, familial, 1, autosomal recessive MIM#243180; Lethal congenital contractural syndrome 2 MIM#607598) PMID:17701904 PMID:31752936
- AGL: green, (biallelic; Glycogen storage disease IIIa, 232400 (3)) PMID:20301788
- IGF1R (insulin like growth factor 1 receptor): green, (biallelic; Insulin-like growth factor I, resistance to, 270450 (3)) PMID:31586944 PMID:14657428
- ESCO2: green, (biallelic; Juberg-Hayward syndrome (MIM#216100); Roberts-SC phocomelia syndrome (MIM#268300)) PMID:32977150
- OSTM1 (osteoclastogenesis associated transmembrane protein 1): green, (biallelic; Osteopetrosis, autosomal recessive 5, MIM#259720) PMID:12627228 PMID:15108279
- ACY1: green, (biallelic; Aminoacylase 1 deficiency, MIM# 609924) PMID:24117009 PMID:16465618
- TRMU: green, (biallelic; Liver failure, transient infantile MIM# 613070; acute infantile liver failure due to synthesis defect of mtDNA-encoded proteins MONDO:0013111) PMID:19732863 PMID:36305855
- FRRS1L: green, (biallelic; Epileptic encephalopathy, early infantile, 37, MIM#616981) PMID:27236917 PMID:27239025
- XPC: green, (biallelic; Xeroderma pigmentosum, group C, 278720 (3)) PMID:26255934 PMID:8298653
- SLC12A3: red, (biallelic; Gitelman syndrome	(MIM#263800)) PMID:8528245 PMID:11102542
- ICOS: green, (biallelic; Immunodeficiency, common variable, 1, 607594 (3)) PMID:12577056 PMID:15507387
- QARS1 (glutaminyl-tRNA synthetase 1): green, (biallelic; Microcephaly, progressive, seizures, and cerebral and cerebellar atrophy MIM#615760) PMID:24656866 PMID:27717089
- GMPPB: green, (biallelic; Muscular dystrophy-dystroglycanopathy (congenital with brain and eye anomalies), type A, 14 615350; Muscular dystrophy-dystroglycanopathy (congenital with impai) PMID:36833299
- TECPR2: green, (biallelic; Neuropathy, hereditary sensory and autonomic, type IX, with developmental delay, MIM#615031) PMID:26542466 PMID:23176824
- FITM2: green, (biallelic; Siddiqi syndrome MIM#618635) PMID:30214770 PMID:28067622
- CYP17A1: green, (biallelic; 17-alpha-hydroxylase/17,20-lyase deficiency MIM#202110) PMID:2843762 PMID:14671162
- TMEM94: green, (biallelic; Intellectual developmental disorder with cardiac defects and dysmorphic facies, MIM#618316) PMID:30526868 PMID:32825426
- POP1 (POP1 ribonuclease P/MRP subunit): green, (biallelic; Anauxetic dysplasia 2, MIM#617396) PMID:27380734 PMID:28067412
- PEX19: green, (biallelic; Peroxisome biogenesis disorder 12A (Zellweger) MIM#614886; Peroxisome biogenesis disorder MONDO:0019234) PMID:10051604 PMID:20683989
- HOXA1: green, (biallelic; Athabaskan brainstem dysgenesis syndrome, MIM#601536; Bosley-Salih-Alorainy syndrome, MIM#601536) PMID:18412118
- ATP6V1B1: green, (biallelic; Distal renal tubular acidosis 2 with progressive sensorineural hearing loss, MIM# 267300)
- TAFAZZIN: green, (x-linked; Barth syndrome (MIM# 302060)) PMID:25299040
- FBXO7: green, (biallelic; Parkinson disease 15, autosomal recessive, MIM#260300) PMID:34396589 PMID:20301402
- CLMP: green, (biallelic; Congenital short bowel syndrome , MIM#615237) PMID:22155368
- NT5C2: green, (biallelic; Spastic paraplegia 45, autosomal recessive, MIM# 613162) PMID:32153630 PMID:28884889
- EFEMP2: green, (biallelic; Cutis laxa, autosomal recessive, type IB, 614437 (3)) PMID:21563328 PMID:30140196
- GRHPR (glyoxylate and hydroxypyruvate reductase): red, (biallelic; Hyperoxaluria, primary, type II (MIM#260000)) PMID:28569194 PMID:10484776
- PPIB: green, (biallelic; Osteogenesis imperfecta, type IX MIM#259440) PMID:19781681 PMID:32392875
- MAPKBP1: green, (biallelic; Nephronophthisis 20, MIM# 617271; MONDO:0014997) PMID:28089251 PMID:33623699
- SCNN1B: green, (biallelic; Pseudohypoaldosteronism, type IB2, autosomal recessive, MIM#620125) PMID:26807262
- SLC12A6: green, (biallelic; Agenesis of the corpus callosum with peripheral neuropathy, MIM#218000) PMID:34706912
- NEK8: green, (biallelic; Renal-hepatic-pancreatic dysplasia 2 MIM#615415) PMID:18199800 PMID:26697755
- PRDM12: green, (biallelic; Neuropathy, hereditary sensory and autonomic, type VIII, MIM# 616488) PMID:26005867 PMID:33789102
- LIFR: green, (biallelic; Stuve-Wiedemann syndrome/Schwartz-Jampel type 2 syndrome, 601559 (3)) PMID:9674905 PMID:9674906
- G6PC3: green, (biallelic; Dursun syndrome, MIM# 612541; Neutropenia, severe congenital 4, autosomal recessive, MIM# 612541)
- PIGN: green, (biallelic; Multiple congenital anomalies-hypotonia-seizures syndrome 1, 614080 (3)) PMID:21493957 PMID:24253414
- PCNT: green, (biallelic; Microcephalic osteodysplastic primordial dwarfism, type II, MIM# 210720; MONDO:0008872) PMID:18174396 PMID:12210304
- UBA5: green, (biallelic; Developmental and epileptic encephalopathy 44, MIM#617132) PMID:27545681 PMID:27545681
- PTS: green, (biallelic; Hyperphenylalaninemia, BH4-deficient, A, MIM# 261640) PMID:36583021 PMID:36212127
- KCNJ11: green, (biallelic; Hyperinsulinemic hypoglycemia, familial, 2, 601820 (3)) PMID:23345197 PMID:32252216
- PRUNE1: green, (biallelic; Neurodevelopmental disorder with microcephaly, hypotonia, and variable brain anomalies MIM#617481) PMID:26539891 PMID:28334956
- PXDN: green, (biallelic; Anterior segment dysgenesis 7, with sclerocornea, MIM#269400) PMID:21474777 PMID:24939590
- LIAS (lipoic acid synthetase): green, (biallelic; Hyperglycinaemia, lactic acidosis, and seizures MIM#614462) PMID:22152680 PMID:24334290
- ARFGEF2: green, (biallelic; Periventricular heterotopia with microcephaly, MIM#608097) PMID:25160555 PMID:26126837
- DENND5A: green, (biallelic; Epileptic encephalopathy, early infantile, 49, MIM# 617281) PMID:27431290 PMID:27866705
- RNASEH2B (ribonuclease H2 subunit B): green, (biallelic; Aicardi-Goutieres syndrome 2 MIM#610181) PMID:16845400 PMID:33307271
- RFXANK: green, (biallelic; MHC class II deficiency 2, MIM#620815) PMID:32875002
- PNPO: green, (biallelic; Pyridoxamine 5'-phosphate oxidase deficiency, 610090 (3)) PMID:34769443 PMID:33981986
- TTC8: green, (biallelic; Bardet-Biedl syndrome 8, MIM #615985) PMID:14520415 PMID:19797195
- IFNGR2: green, (biallelic; Immunodeficiency 28, mycobacteriosis, MIM#614889) PMID:18625743 PMID:31497017
- CLCN7: green, (biallelic; Osteopetrosis, autosomal recessive 4, 611490 (3)) PMID:19507210 PMID:11207362
- GDF1: green, (biallelic; Congenital heart defects, multiple types, 6 MIM#613854; Right atrial isomerism (Ivemark), MIM #208530) PMID:32144877 PMID:20413652
- DOLK: green, (biallelic; Congenital disorder of glycosylation, type Im, MIM# 610768) PMID:17273964 PMID:22242004
- TCTN2: green, (biallelic; Joubert syndrome 24, MIM# 616654; MONDO:0014724) PMID:21462283 PMID:32655147
- PKD1L1: red, (biallelic; Heterotaxy, visceral, 8, autosomal	MIM#617205)
- FANCI: green, (biallelic; Fanconi anemia, complementation group I, 609053 (3)) PMID:17452773 PMID:20301575
- CUL4B: green, (x-linked; Intellectual developmental disorder, X-linked syndromic, Cabezas type, MIM#300354) PMID:17236139 PMID:19377476
- LRIG2: green, (biallelic; Urofacial syndrome 2, MIM #615112) PMID:23313374 PMID:30885509
- POLR1D: red, (biallelic; Treacher Collins syndrome 2 MIM#613717) PMID:21131976 PMID:24603435
- PEX16: green, (biallelic; Peroxisome biogenesis disorder 8A (Zellweger) MIM#614876; Peroxisome biogenesis disorder 8B MIM#614877) PMID:11890679 PMID:9837814
- KRT14: green, (biallelic; Epidermolysis bullosa simplex 1D, generalized, intermediate or severe, autosomal recessive MIM# 601001; MONDO:0010976) PMID:29024068
- RP2: green, (x-linked; Retinitis pigmentosa 2, MIM#312600) PMID:10053026 PMID:11462235
- COX15: green, (biallelic; Mitochondrial complex IV deficiency, nuclear type 6, MIM #615119) PMID:15235026 PMID:12474143
- IL17RA: green, (biallelic; Immunodeficiency 51, MIM #613953) PMID:21350122 PMID:27930337
- IARS1: green, (biallelic; Growth retardation, impaired intellectual development, hypotonia, and hepatopathy, MIM#617093)
- NLGN4X: red, (x-linked; Intellectual developmental disorder, X-linked (MIM#300495)) PMID:12669065 PMID:18231125
- ATR: green, (biallelic; Seckel syndrome 1(MIM#210600)) PMID:12640452 PMID:19620979
- POMC: green, (biallelic; Obesity, adrenal insufficiency, and red hair due to POMC deficiency, MIM#609734) PMID:34177811
- RAB18: green, (biallelic; Warburg micro syndrome 3 MIM#614222) PMID:21473985 PMID:20512159
- CCBE1: green, (biallelic; Hennekam lymphangiectasia-lymphedema syndrome 1, 235510 (3)) PMID:19935664 PMID:19911200
- PDE6B: red, (biallelic; Retinitis pigmentosa-40, MIM #613801) PMID:8394174 PMID:8075643
- LPIN1: green, (biallelic; Myoglobinuria, acute recurrent, autosomal recessive, MIM#268200) PMID:18817903 PMID:32549891
- WNT10B: green, (biallelic; Split-hand/foot malformation 6, 225300 (3)) PMID:20635353 PMID:16688749
- GRM1: green, (biallelic; Spinocerebellar ataxia, autosomal recessive 13, 614831 (3)) PMID:22901947 PMID:26308914
- LIPC: red, (biallelic; Hepatic lipase deficiency, MIM# 614025)
- LARGE1 (LARGE xylosyl- and glucuronyltransferase 1): green, (biallelic; Muscular dystrophy-dystroglycanopathy (congenital with brain and eye anomalies), type A, MIM #613154) PMID:12966029 PMID:19067344
- EYS: red, (biallelic; Retinitis pigmentosa 25 (MIM#602772)) PMID:31074760 PMID:20537394
- MGME1: green, (biallelic; Mitochondrial DNA depletion syndrome 11, MIM#615084)
- SLC52A3: green, (biallelic; Brown-Vialetto-Van Laere syndrome 1, MIM#211530) PMID:20206331 PMID:26976849
- MPLKIP: green, (biallelic; Trichothiodystrophy 4, nonphotosensitive MIM#234050) PMID:15645389 PMID:16977596
- IGFBP7: red, (biallelic; Retinal arterial macroaneurysm with supravalvular pulmonic stenosis, MIM#614224) PMID:34519236 PMID:31730227
